Organism: Homo sapiens
Source: ChEA3 tissue library, endocrine glands
Content: genes co-expressed with the factor in samples of this tissue

Co-expressed genes (300):
MED13L AKT3 AGAP1 MSL2 ZNF516 USP34 FER FEM1B ZNF638 BIRC6 WDFY3 ERCC6L2 UBR3 ZXDA RP11-632K20.7 CDK13 ZBTB41 PRMT3 HIPK3 ZHX3 TAS2R64P PTPRS SNX13 SH3D19 DENND1B
KLF13 USP9X DNAJC13 MPDZ ZNF507 VPS13A AAK1 PTPRB SYNE3 ZMYM2 CAPN7 RREB1 ZCCHC24 HECTD1 FZD4 RANBP2 NF1 ZNF106 CNOT1 TLR4 ABLIM1 MAP3K2 ZNF792 SMAD4 LRP1
SNTB2 ZBTB20 NR2C2 BLTP1 VWA8 PELI2 LAMA2 UBE3A PUM2 CUL5 PPP4R3B MYCBP2 ATE1 PIKFYVE DMXL1 CABLES1 RP11-709A23.2 ANKS1A FGD6 CEP350 KLF11 AKAP11 VPS13C ARID1B ACOX1
TBC1D8 ARFGEF2 SVEP1 ZYG11B CLOCK ZBTB16 RAB11FIP1P1 PHF3 RPS3P7 EIF4B LPGAT1 BICRAL ZZEF1 TGFBR2 FBXL4 IQCF3 ARB2A KDM4C PPP6R3 HECTD4 SETBP1 PIK3C2A DCHS1 RNF216 HERC1
HERC2 INO80D HUWE1 WAPL RABGAP1L RALGAPA1 INVS TASOR2 TMEM245 SPEN NEBL TBC1D5 PRDX3P4 PTEN GPRASP3P1 UBE4B RNF169 H6PD AP1G1 PDXK LIFR PHIP FBXO21 TRAPPC10 ATXN1
RGPD8 CHST4 ZXDC RP11-231C18.3 FAT4 DYRK1A USP24 ARHGEF12 ITPRIPL2 FBXL3 ELK4 DENND4C MON2 KIAA0825 WDR7 CAMSAP2 SLC35F5 MTX3 NEURL1B AXIN2 AMOTL1 FHIP2A PRKD3 ZNF704 NOTCH1
EIF4G2 EPC2 MYO9A SPECC1L RELCH ARHGAP21 DDHD1 ATR SHOC2 TIMP4 PIAS1 DMXL2 ZFYVE9 CREBBP BPTF AKAP13 RAB5CP1 TRIM33 EXOC8 APPL1 SP1 MRTFB SNX19 TCAF1P1 TASOR
CCNL1 UNC13B THADA USP53 DIDO1 PCNX1 NCKAP1 VPS13B AC009065.1 ZNF460 FBXO42 ZNF772 EPS15 CHD6 C14orf132 DDX60L RALGAPA2 LRP5 RP11-701H24.9 GOLGA3 TRPS1 RBMX UTRN SETX SCAF11
DOCK1 PCM1 SH3TC1 GIMAP6 TAF1D KLF9 DENND11 MRC1 CEP120 NFIA MTMR3 RICTOR CRTC3 NIPBL MTR BMP2KL TBC1D16 ATL3 CD302 PNRC1 LPAR1 SON RP11-47G11.2 ADGRA3 VPS13D
ZCCHC14 RP11-454F8.2 LCOR RIC1 JMJD1C ZNRF2 TNS3 PPP1R16B SFT2D2 DIS3 USP32 MDN1 STX17 RABGGTB SCAF8 NACC2 SASH1 ATM SHPRH STAM2 NSFP1 ERBIN JAK2 ROCK2 NCOR1
ACE2 HSPG2 PRDM11 GS1-165B14.2 KCTD8 PLSCR4 PPFIA1 TNS1 PBRM1 PIK3CA TBL1XR1 RABGAP1 STARD13 ZNF518B SIAE DST KMT2A DNAAF9 RAPH1 TNKS TGFBRAP1 TNRC6B HCFC2 EPB41L5 NOP56
GFPT1 MECP2 RP11-568G11.4 GSK3B KDM7A SNX33 ADCY9 KRT8P46 B4GALNT2 CLASP2 GLIS3 EGFR RELN ZBTB18 ARHGAP10 MFHAS1 GPAM MAB21L2 RP11-349G13.1 SLMAP JRK RHOT1 PKD1L1 TLN2 RPL13

Transcription factor: ZBTB44 (zinc finger and BTB domain containing 44)
